Organism: Rattus norvegicus
Source: miEAA, GO Annotations indirect mature

microRNAs (9):
- rno-miR-125a-5p
- rno-miR-132-3p
- rno-miR-190a-5p
- rno-miR-27b-3p
- rno-miR-290
- rno-miR-29b-3p
- rno-miR-30a-5p
- rno-miR-338-3p
- rno-miR-664-3p

microRNA set: endopeptidase activity (GO:0004175)
